Organism: Homo sapiens
Source: Enrichr library DisGeNET
Set type: genes associated with a disease
Resource: https://www.disgenet.org

Genes (325):
AR, MMP1, CXCL11, CD14, PRORP, CCL20, MEFV, APOBEC3A, CD83, RBP3, DAPK1, C5, SH2B3, FOSL2, LILRA5, BEND2, KIR2DL2, KRAS, MBL3P, ERAL1, PTX3, IL13, TIMP1, HLA-G, MAD1L1,
KIR2DS2, PSMA6, TAP2, ETV6, SLC26A2, MYZAP, AREG, CIITA, PTPN2, UBE2E1, TRAF1, BTG3, SMAD3, BTG1, TTLL5, SLC19A1, HDAC9, IL23R, CLU, DDIT3, PLAUR, HSPA14, CXCR3, GP1BB, MIF,
THBS1, PACSIN2, ETNK1, CMTM2, ITGA2B, IL1RN, R3HDM2, RAB27A, MIR22HG, TAP1, ZFAND3, HMGB1, LRRK2, HLA-DQB1, HFE, B4GALT5, GZMB, HBEGF, TP53, FAS, TREM1, DUSP4, TFDP1, PSTPIP1, H2BC8,
SUOX, STAB1, C9orf72, ZMIZ1, TNF, IFNA13, BMP4, HLA-DRB1, TREML1, IL21, VEGFA, TNFRSF10C, SH2D2A, CCL3, FAXDC2, VIL1, STIM1, VTCN1, RSBN1, UBE3C, VDR, CRYGD, IL32, SLC22A16, HLA-A,
STAT3, C8B, FCGR1A, TNFAIP6, HLA-DPB1, ACRBP, CCR4, FOSB, PLK2, CALCR, NEAT1, IFNA1, SEC14L2, NAA25, NXF1, TFPI, FOXP1, GEM, FAM177A1, IL2, DPP4, AVL9, TNFRSF11A, FAM20A, ADGRL2,
IGF2, PRF1, HYAL1, MAFF, FCGR3A, IL4, CXCR4, OSM, ABCC3, RHOBTB1, CDR3, MTHFR, KLF4, STXBP2, TUBB2A, SH3BGRL2, AQP9, CCR5, PER1, KIR3DS1, TNFRSF11B, IL21-AS1, WASF3, MTSS1, LACC1,
DUSP2, ADCY7, KIR3DL1, GSTT1, CAMSAP1, CCL5, FUT2, HIF1A, CD8B, GNG11, ZFC3H1, PSMB9, ATXN2, OLR1, CDK6, IL6, TCF7L2, ATIC, CCR7, ACP3, DYSF, TRBV20OR9-2, FCHSD2, CCL19, TNFRSF1A,
CLEC16A, ESR1, PCYT1B, LINC01193, ITGB5, PTPN22, NGF, JMJD1C, IRF1, FCGR3B, TNFAIP3, CCL21, ERAP1, ATXN2L, ANKRD9, NRG1, CCN6, HNF4A, IL10, LINC00328, CTTNBP2, IL18, LTA, ABCA1, MMP3,
AKAP19, IL17A, ICAM1, JUN, CXCL1, GADD45A, C4A, KIR2DS4, IL2RA, STAT4, S100A12, CTTN, KIF5A, TSBP1, ALOX12, FOS, CTLA4, FLNB, IRF5, CREM, CD226, RBM45, ACE, MAPK1, SELE,
LPP, CXCL16, SIK1, IL1A, MSN, TNFSF15, TNFSF11, SAG, MAML2, UNC13D, ISG20, CRB1, NCAM1, MAP2, SIPA1L1, AOPEP, CXCL8, RNF103, KIR2DL1, ANKRD55, PROS1, PRKCQ, ABCB1, KIR3DL2, HERPUD2,
INS-IGF2, GPR35, NR4A2, WWOX, KIR2DL3, CHIT1, IFNG, KSR1, KAT6B, SPP1, HMGB1P5, CACNA1I, HLA-DRB3, ERAP2, KCNJ15, NR4A3, BLTP3B, FNBP1, MS4A4A, LURAP1L-AS1, H2AC8, VIM, LINC01250, ATG16L1, PLOD2,
PGM5, FOXP3, CARINH, HSPA6, IGF1R, DUSP1, LURAP1L, DHCR7, DDR1, RASGEF1B, FCRL3, SELP, SUMO4, CARD9, IL6R, TNFRSF1B, RBM47, IGF2-AS, CD28, CALD1, IL2RB, CXCR2, USO1, REEP3, SLC2A3,
TNIK, MBL2, LOC105369230, CXCR6, GMPR, IL1B, CXCL10, SLC11A1, TIMMDC1, NDEL1, CD247, EGR1, TLR4, TNFAIP8, LRBA, NLRP3, DEK, EGF, MEX3C, HSPD1, RERE, STAT1, ANXA11, CSF2, ELF2

Gene set: Juvenile arthritis
